# non-syndromic X-linked intellectual disability 41

Organism: Drosophila melanogaster
Source: Alliance of Genome Resources disease annotations
Evidence codes: IEA electronic annotation

A non-syndromic X-linked intellectual disability characterized by mild to moderate intellectual disability that has material basis in heterozygous mutation in the GDI1 gene on chromosome Xq28.

Associated genes (1):
- Gdi (GDP dissociation inhibitor): implicated via orthology, IEA based on GDI1 (Hsa)

Identifier: DOID:0112058
Synonyms: INTELLECTUAL DISABILITY, X-LINKED 41; MRX41; MRX48; XLID41; X-linked intellectual developmental disorder 41; X-linked mental retardation 41
Parent terms: is a non-syndromic X-linked intellectual disability; is a X-linked dominant disease
